Cayman type cerebellar ataxia
Mus musculus, Alliance of Genome Resources disease annotations

An autosomal recessive cerebellar ataxia characterized by marked autosomal recessive inheritance, psychomotor retardation, cerebellar dysfunction including nystagmus, intention tremor, dysarthria, and wide-based ataxic gait, hypotonia and the absence of retinal abnormalities that has material basis in mutation in the ATCAY gene on chromosome 19p13.3.

Identifier: DOID:0060694
Synonyms: ATCAY; ATCAY-RELATED CONDITION; Cayman ataxia; Cayman cerebellar ataxia
Parent terms: is a autosomal recessive cerebellar ataxia
Evidence codes: IEA electronic annotation; TAS traceable author statement

Associated genes (1):
- Atcay (ATCAY kinesin light chain interacting caytaxin): implicated via orthology, IEA based on ATCAY (Hsa) | implicated, TAS (Atcay<ji>) PMID:14556008; TAS (Atcay<ji-hes>) PMID:14556008; TAS (Atcay<swd>) PMID:14556008
